# SOX9 (SRY-box transcription factor 9) (part 2 of 3)

Organism: Homo sapiens
Source: GTRD 20.06
Method: at least one ChIP-seq meta-cluster of the factor in the promoter, -1000 to +100 bp from the transcription start site

Bound genes, continued:
AJUBA, RASL11A, TRAFD1, CENPBD1P, RIMOC1, ESR2, SMURF2, NEDD1, NDUFB5, CDHR3, CELSR3, GATAD2B, SAMD8, ZNF575, MIR200CHG, STX3, ENSG00000224933, UBOX5, PCID2, EIPR1, DLL4, DDX11L10, RILPL2, XRN1, FXN,
SIM2, ENSG00000279613, SNRPD1, GALNT12, NEIL2, TP53TG5, SSU72-AS1, BCAP31, ARHGEF2, ETFA, LYRM2, GPAT3, CCDC86, ZNF143-AS1, PLPP5, FYN, ADK, SLC35A2, ARB2A, TPM4, RNU6-841P, DNAJC16, FLYWCH1, SNRNP35, IPO11,
NBN, ENKD1, CHRM1-AS1, COMMD5, RNU6ATAC, TRAPPC6B, ARID2, AC025262.1, MRPL2, SMDT1, RAB3IL1, PTPRK, MKS1, MSMO1, MED6, TACC3, IL4R, SSNA1, AMD1, FAM20B, ENSG00000270982, AQP5-AS1, AREL1, RNF5, MEMO1P4,
ZNF292, FBXO48, SHROOM1, CDH1, CCT6P1, CENPQ, EPM2AIP1, GRAMD2B, ASF1B, TPR, NRL, TANGO2, TSPAN31, RP2, ZNF431, GNS, SRPK2, FAU, HAP1, ENSG00000228481, MECP2, ZNF718, SPATC1L, COG3, TRIP4,
ATP6V0D1-DT, TMEM219, SLC15A2, ZNF280C, RTN4, SOWAHC, CRELD1, TNPO1, DDX18, MCM8-AS1, EIF6, TRIR, EI24, PLPP3, SCLT1, RASGRP3, KANSL1, CCDC87, PIGC, DNAJB6, SYT7, BICD1, ACTR3C, RAD51-AS1, ELMO2,
AMDHD1, HECTD1, SOCS7, DBR1, ATF2, TMEM97, LINC02410, NANP, MKKS, TFCP2, LOC105378305, EEF1D, SFTA2, DCTN5, ENSG00000267140, EFCAB7, PPP1R12A, ERCC8, PTPN6, NCAPD3, LYPD6, COPB2-DT, KANSL1-AS1, PRSS30P, MTCH2,
NAT10, E2F4, MICOS10-DT, TTLL1, KBTBD6, IRF3, NPW, TRIP13, VPS51, VAMP4, BLOC1S1, TCERG1, AFG1L, NDUFA6, NPLOC4, C8orf76, FASTKD4, PIGO, PIPOX, CENPW, ENSG00000257433, TMX4, IFRD2, ALG8, AC079305.1,
UBB, ENSG00000248925, IFT52, CDK2AP2, DGKD, VPS4B, LEF1, KRTAP3-1, LINC03015, RPS6KB2, CEP68, KAT6A, HUS1, CARS1, LOC124904695, WDR37, MICU2, LOXL1-AS1, PREB, CDK12, PPP1R35, ENSG00000205794, SOX9-AS1, PYROXD2, AC083880.1,
ST6GAL2, SAMD11, IGSF9B, AC012313.7, NT5DC1, HECTD4, TIMELESS, NUP58, RNF139-DT, H2BC21, LTBP4, AC015849.2, NECTIN4, KDM1A, LINC01503, ENSG00000229167, CEP95, ZNF766, LINC03014, ETAA1, WHSC1L2P, LTAP1, ZDHHC18, SOD2, ANKRD28,
AL645924.1, DBF4B, ZNF608, BCS1L, ENSG00000255992, RUSC2, ZMYM2, DNAJB4, C10orf143, ZNF25-DT, ENSG00000281010, PUM2, NUP50-DT, LINC01275, NDRG3, LINC01465, OXLD1, AHCYL1, CSNK1G1, OTUB2, ZNF597, METTL1, UBE3D, PDCL3, ENSG00000216775,
ARHGAP11B-DT, ZDHHC8, TMX3, ANKHD1-EIF4EBP3, PMEL, STT3A, C2orf42, LINC00662, TRAF6, SRGAP2C, TIMM21, BCL2L12, FAM3D, BAZ2A, SLC38A1, AC008443.4, NHSL1, GALE, HYAL2, THEM4, EIF2AK3-DT, AC020978.4, TMEM167B, ENSG00000259164, GOLIM4,
BTG2-DT, FIS1, DBIL5P, PLA2G15, LINC00933, SNORA16A, CSNK2A2, PYM1, MRPS11, CSNK2A1, DNAJB2, CLHC1, PRDX2, ENSG00000232298, RRP7A, GADD45A, FAM187A, ACACA, TMEM60, PPT2-EGFL8, ATE1, MCMBP, ARHGEF3, ENSG00000229782, ARSK,
RBM42, CISD3, EIF3G, ENSG00000224086, H2BC17, KRCC1, MIR4521, NR1H2, LOC105370103, STYX, ARNT, AL138760.1, MYL12-AS1, COPS8, HSPA1A, MATR3, MLH1, CLCN6, MFSD11, PAIP2, AKAP10, LLPH-DT, DUT-AS1, ZSCAN2, ZUP1,
DGCR2, EAF1, TTPAL, U2AF2, OSBPL3, INCENP, TM2D1, FBXL20, LMNTD2, ARHGAP22, PHF12, ENSG00000259215, PARS2, E2F3, LIX1L, RPL7A, MIR5588, HNRNPH1, KAT6B, LOC100289230, MATCAP2, OSTM1, ENTPD1-AS1, CKS1B, EPS8,
MTG2, SUFU, MLF2, AL139424.1, PLXNA3, IWS1, TBC1D14, CHKA, CDC20, BLOC1S2, TOR3A, ZNF100, ENSG00000283299, TOP2B, USP37, ZNF175, UIMC1, IKZF2, PPP2R3B, SLC30A6, UTP25, RARA, SAP30L-AS1, MOB3A, HASPIN,
FYCO1, HMMR, COMMD4, EXT1, UXT, N4BP2L2, PLEKHA6, HOXA13, TSKU-AS1, TSLIG1, ISL1-DT, MED9, VWA8, MOCS3, NSUN6, NOLC1, ITGB8, SEMA4D, ZFAT, RNF115, SPICE1, SNAI3-AS1, ENSG00000228393, POLR2K, ABI2,
TFDP1, ARVCF, ALOXE3, TRMT1, SH2B2, DHCR7, AGPS-DT, MED18, GLCCI1, PI3, PDIA5, MTMR2, TDRD7, BDP1, ARFIP2, SRPK1, SLC39A11, ENSG00000256514, HIRA, CRAMP1, ADAP1, ZMAT2, CLTA, TMEM191A, ENSG00000247699,
TAF6, CDC25C, ENSG00000139323, SART3, BEND3, IL6ST, METTL14, NASP, RBCK1, XRCC4, ANAPC5, TESK1, SMG1P3, ACOX3, ENSG00000272502, YTHDF1, SCFD1, RNA5SP21, NDC1, GBA2, PSMA7, RABL2B, ZNF623, TOM1L1, RPL23,
ENSG00000275589, ZNF23, EEF1AKMT3, AC116025.2, NAPG, CIRBP, DENND2D, BBLN, IRS2, RGS5, AC016257.1, RAB2B, ENSG00000274055, ENSG00000273340, EXOSC2, EML2, MTAP, GCC1, NPC2, HAUS2, ATP6V0B, MST1, SLC35E1, ENSG00000224616, TXNDC17,
RPL8, ANAPC10, LINC01144, ENSG00000258924, PFN1, PRR3, HACL1, CORO1C, TRIM32, ENSG00000197099, C8orf82, PIGT, BUD31, TSC22D3, GLRX3, MXI1, IDS, RALGDS, PRKRIP1, RAC3, CYB561D1, ABT1, SRXN1, ULK3, BBS12,
TICRR, NKAP, NME1, PSMB6, TBCA, ENSG00000253133, ABCA3, SP1, RTF2, NAB1, GSS, AC005908.2, ANKRD13B, WDR35, ZBED3-AS1, RESF1, COA1, B2M, GLIS2-AS1, WASL, MCCC2, CEP250, RCBTB2, NXN, NFKBIZ,
DNAJC5, NMU, NDUFB9, GART, SESN3, AC012150.1, TSLIG3C, GID8, ENSG00000256861, PI4KA, FBXO46, ERMARD, ENSG00000215790, RPS11, ETNK1, GDAP1, TGFB2, CMPK2, GNA11, SMIM12, ZNF319, MNT, ENSG00000229931, PPM1K, RNU4ATAC,
KDM3B, MIR301B, PHLDB1, MIR4479, TMEM132A, LINC01619, CTSB, ENSG00000257327, NDUFAB1, HMOX2, ANGEL2, MANCR, CENPA, HERC3, AC090826.2, STPG1, ENSG00000255966, TESK2, LGALS4, HBP1, AP3S2, AL034428.1, CNPPD1, BSN, PPP2R2D,
PSKH1, MRPL47, TNFRSF12A, EIF3H, TSNAX-DT, ENSG00000282840, ENSG00000280671, OTULINL, DDX27, CDYL-AS1, CHILL1, YTHDF2, LOC124903956, RBX1, RNU7-195P, DKK1, EXD3, KDM5A, RNF10, YES1, PEX13, RHOT2, DHCR7-DT, NFIC, IL27RA,
KLHL20, FAXDC2, ENSG00000263884, DTYMK, IFI30, AC092142.2, FBXW7, ENSG00000282996, AC145285.6, BHLHE41, NDUFB7, AL358933.1, AL163953.1, TSPAN1, AC092720.1, ENSG00000120709, MIS12, AP4M1, AL139099.4, LONRF3, AAR2, ZNF230, PIP4K2B, WNK4, CATSPER2P1,
LRPAP1, THSD4, IER2, NMNAT1, CWC22, ENSG00000255254, NCOR1, SH3GLB1, MFSD1, POLD2, SH2B1, ENSG00000203497, AC004895.1, RPS6KA1, ATMIN, FZD8, RPP25L, MAGIX, PRPF19, ZBED8L, ODAD4, ENSG00000228274, DNAAF5, TRMT2A, MTPAP,
VCPKMT, SMC2, ENSG00000197182, TTC21B, RNASET2, ENSG00000235083, PDRG1, MAGI1, ZER1, UBALD2, CSKMT, CXXC1, FANCM, OS9, ENSG00000228141, DLGAP1-AS6, LRRC28, PLEKHG5, CERCAM, ENSG00000259242, SERTAD3-AS1, MCM3, LMBRD2, UMPS, ZNF106,
TMEM45A, SMAD4, REV1, EIF4G2, ENSG00000258728, CDC37L1, FBXO31, LIMA1, TRAPPC4, LONP1, ZNF747-DT, RFT1, KIF22, FBXL17, FAM149B1, MIDEAS, KRABD2, IFNAR1, UGT2B7, ENSG00000225727, ANO7, SSC4D, ARFGEF1, NMT1, LUCAT1,
LRP3, GAS5, ENSG00000124224, L3MBTL2, BANP, AC078909.1, CPAP, SLC12A8, COA8, GPS2, RB1-DT, GPR37, DPAGT1, CTC1, NLN, AIRIM, TSPEAR-AS1, H2BC7, KLHL25, APOOL, RBM14-RBM4, NABP1, SRA1, ATP5F1A, WDR55,
PCNT, AC022098.4, ACTB, ZSCAN29, NRP1, PRDM2, MADCAM1, CNOT10, UBE2V2, C17orf58, MOGS, SLC7A11, MPC2, PRKCH, KMT2A, CKAP2-DT, TBC1D8, COQ7-DT, CUTA, AL590787.1, AURKAIP1, CAPN5, TIMM17B, AL499627.1, MIR4672,
ENSG00000282827, ENSG00000256966, ZBTB38, ATP6AP1, ELMO3, RO60, CAMLG, AC093512.1, CLPB, H4C3, NSDHL, SNORD25, ANLN, ISL1, ACBD7, RUSF1, BAZ1A-AS1, PRPSAP2, BUB3, PPM1D, ARL6IP5, PRKG1-AS1, LINC01775, NFKB1, ANKRD26,
AC027307.1, ZBTB34, CALU, ADD3, ZNF8-ERVK3-1, DNAJC4, NOSIP, PAIP2B, ZBTB49, PPDPF, IPO8, NCBP3, GIT2, SAMTOR, BAHD1, CNP, DLST, ARHGAP21, EFNA5, POP7, ENSG00000224786, NFE2L2, ORC2, GLYCTK, TDP1,
SFT2D1, ANP32B, WDR41, GRK4, ENSG00000176933, GPATCH2, ENSG00000271888, C15orf61, CCDC134, HIPK1, TMEM128, ZNF416, NDUFA13, LOC101927769, SLC39A1, ZNF227, AC009522.1, TOMM40L, YJU2, SBDSP1, ANO6, CLDN3, NDUFAF6, SPTLC1, NOL12,
ARHGEF12, ALKBH2, RACK1, SYVN1, ENSG00000168852, DNLZ, STEAP4, NUFIP2, SLC2A1-DT, TMT1B, GLUD1P3, CNGA1, WARS1, LOC105371083, AC104534.1, LINC01569, NFIL3, ERCC6L2, IQCE, UBE2N, LOC105372165, ASTE1, LINC02363, RCOR2, SNRPA1-DT,
FANCL, PPID, WASF2, CHKB-DT, REXO2, XAB2, SMAD3-AS1, EMC4, PLEKHH2, SP6, ARHGAP19-SLIT1, AL354707.1, DDX11-AS1, IPO13, CCDC157, AP001267.1, RPL15, ATG2A, PPIH, CTU2, RNU12, LTBR, ENSG00000250938, ENSG00000270149, NR4A1,
CLUHP3, EPS15, CZIB, MEIS1, OGG1, DELE1, UBA1, DNASE1, DUT, SPIN2B, PPP1R11, TMEM160, PNKD, ENSG00000275198, SON, SPRYD4, TRMT1L, CAMTA1, SIRT3, GFM2, NUDT16, ENSG00000226942, HSD17B7, TDRKH, MRPL48,
EFEMP2, DBNL, AC120024.1, LRFN3, DGAT1, NUCB1, AL513211.1, VCF2, ZNF749, RPS27A, ENSG00000272994, IFNLR1, IGHMBP2, RAB40C, COQ8A, POLDIP3, SEC24A, OGFOD1, TUFM, MARK2, PDK2, SPG11, PTPN21, TMEM11-DT, CYSTM1,
TUBGCP6, KSR2, TMBIM4, DPF2, ZNF767P, CHEK1, MARCHF6-DT, AC097641.2, PIGU, NGDN, PDLIM5, TNRC6B, CSK, SIPA1L1, ARMC6, ENSG00000255050, VPS16, NAE1, MARCHF2, DLG4, TMEM203, DUSP7, NSUN4, ANKRD12, MSH2,
RSAD1, RAB5B, RAD1, DIAPH3, COPG1, ERCC1, IER5L, RPL23AP7, CHD9, MZT2B, STX5-DT, CCSAP, NFKBIL1, VIRMA-DT, HSP90B1, LRP4-AS1, LINC01816, ZNF738, ENSG00000235338, CRIP1, TOR4A, ATP5MC3, AC024575.1, AC073842.2, MIDEAS-AS1,
GAPDH, ENSG00000257800, RPL38, ALG9, TMEM94, RHBDD3, ENSG00000280032, UBXN1, AL139142.1, MYH9-DT, XIAP, HSD17B2, PCBD2, SHLD1, PDE7A, NIT1, RPS17, NME7, ENSG00000233396, TMEM51-AS1, SF3A3, HIP1, PARP14, HMGXB3, FBXO30,
SLC7A6OS, MIA2-AS1, DENND4B, LPGAT1-AS1, CCDC71L, ELF2, ZNF74, RAB39A, ACSF3, ATP5PD, RNF141, CCDC38, VCF1, CLDN16, ENSG00000237987, PTPN11, RAB22A, MAP1A, ENSG00000249673, LLPH, C5orf22, TCHP, PSMD14-DT, CYB561A3, MYO19,
ZNF271P, FNDC3B, CDC50A, LOXL1, ZNF775, SDR39U1, ENSG00000260404, OSTCP2, AZIN1, TSC22D4, EP300, ENSG00000205464, ZSCAN12, FSIP1, AC004771.4, KATNAL1, RAB27A, RNVU1-14, EHD1, TIMMDC1, GRHL2, PKDCC, GRB7, KCTD18, ZFYVE28,
USP3-AS1, LARP4, HES1, TMEM144, ZNF587, ATP10D, SLF1, PAWR, STK10, MARCHF4, MARCHF7, ENSG00000282527, TNKS2-DT, ARL6IP1, PADI1, DNAJC28, ZNF506, AC079305.3, RN7SL521P, ENSG00000225978, LOC124904890, SDHD, LINC00680, ZNF628, BORCS8,
ABHD14B, USP40, ACTR10, HDAC7, PGAM1, RAPGEF6, ENSG00000100101, RBM12B-DT, STMP1, NDUFB1, ATF5, AC008686.1, TRAPPC10, AK1, ANKRD29, COQ8B, ETV2, EFTUD2, ENSG00000264187, HENMT1, RBBP8, PYGO2, APBB2, ENSG00000272277, NECAB3,
KRR1, CIDECP1, ENSG00000224093, POC5, ST7-AS2, ARMH3, CCT3, CANX, AL158152.2, CHD6, HTT, ID2-AS1, KRT7-AS, CYCS, HILPDA, ENSG00000226435, ETV6, MRPS2, PSMD3, DNAJC27-AS1, CNGA4, TBCD, ENSG00000196741, AC008667.3, RBBP5,
AC008897.2, AIFM1, ENSG00000221031, LNCOC1, SCAF11, KHSRP, LINC02482, CSNK1E, CLP1, R3HCC1, AL162171.1, QRICH1, CHD2, PYURF, GATB, PRKAB2, SETD5, TRMT13, MACROD1, RMI1, TXNIP, HTT-AS, HNRNPAB, AL513320.1, KNSTRN,
HPS5, SFN, MYL5, AC242426.3, RAB4A, UBN1, PPP2R5B, CTDSPL2, ZC3H7A, PPP4R3B-DT, SIL1, PCYOX1L, PARP3, RIOX1, NEK10, UBAC1, ENSG00000204060, BCAR3, TTLL11, PPP2R5A, CCNG2, SGSM2, TPCN1, SUGP1, IGF2BP2,
AKT1S1, BRD3OS, BTBD19, ZNF773, TAMM41, FIG4, HEBP1, DHX38, PFAS, SMAD2, PATZ1, PPHLN1, SELENOI, TTI1, PLIN3, MSH3, ANGEL1, ESCO2, ZNF668, YWHAQ, EEF1A1, POP1, EXOC3, FRMD4B, ZBTB45,
KIF14, ZMYM3, JADE1, TFB2M, OGDH, CCND3, CFAP20, WDR89, ZNF621, ENSG00000258655, GOLPH3, POM121, ZNF331, ENSG00000268858, MRNIP-DT, LOC124904795, AL021578.1, C2CD2L, PNKP, ZNF433-AS1, HIGD2B, NAV1, BBS4, PDE5A, NTHL1,
AC103724.3, DMRT2, ACSS2, THAP12, LINC01003, HNRNPK, TAF11, SLC2A8, BUB1B, TMEM161A, GLI4, ZW10, BARX2, GMPR2, GTF2IRD1, PSMB7, WASF1, CHMP6, DGKB, AC013546.1, TM7SF2, GET4, R3HDM2, GDF15, CLDND1,
PDCD6, ARHGAP4, SRSF2, ZNF225, KIF16B, ATP5F1E, MTURN, SWSAP1, SLC7A7, LINC01409, ENSG00000263934, SARS2, TLN1, FKBP8, SUPT20H, SPRYD3, PANX1, DHODH, ENSG00000230098, BCL3, ENSG00000229539, CLUH, MISO1, AC087521.3, ZNF26,
ADGRL1, TUBGCP3, DOHH, AP005137.2, SLC25A45, MRPS23, ENSG00000256982, RPLP1, ETF1, BMERB1, XNDC1N, UBA3, MYADM, LPCAT3, OVOL2, RN7SL688P, C7orf57, TMEM62, SLC35A3, RWDD2A, LONP2, DHPS, SS18L1, MFAP3, DMPK,
LEPROTL1, STK11IP, CYFIP1, SCAMP5, LRRC37A3, NSUN5, STRIP2, UCHL3, VPS4A, TSTD1, FLYWCH2, CBR3-AS1, HEXA, CD164, BOLA3, ZSCAN22, HCAR1, PDXDC2P-NPIPB14P, VPS13B-DT, CFAP57, TBX3, ZMIZ1, TRIT1, MIEN1, ZNF786,
SLFN5, TBC1D15, COASY, IARS1, RPL36A, GBA1, SQLE-DT, GSTP1, IFT22, ZNF614, MRPL54, RARS2, ENSG00000223546, MIR210HG, CGGBP1, GNAZ, LFNG, KRT80, CALD1, ZNF574, MIGA1, VRK2, VDR, KCTD7, PSMB8,
DUSP10, THAP1, HOMER2, AC016831.1, EFCAB11, AP000347.2, GSAP, MDH1B, WDR25, NDUFAF8, DENND1A, GRB14, RNU5A-1, MIR4510, SOCS2, SLC9A1, GOLPH3L, ELK4, LGR5, PDPR, HAUS5, MBOAT2, GNPTG, SDF4, TRAP1,
AC024361.3, CRYM, TRAPPC2, EPB41L5, GAPVD1, CCDC183, PRR13, FTH1, AC073314.1, NOP56, AAK1, MVD, CA13, FAAP100, ENSG00000225442, HERC6, NR5A2, LEMD3, ENSG00000187534, ABCG1, PSMA3-AS1, TAF8, DDX50, UQCRC1, IL1B,
PJVK, APBA3, CIB2, SHMT1, ADD1, IL18R1, ERGIC3, COA6, ITGB1BP1, MED14, AC087276.2, KBTBD4, CDC20-DT, STX18, BRWD1, ZNF276, ODAD3, NOL8, CD101-AS1, PELO-AS1, ENSG00000228144, SSR3, SAMD4A, SLC37A4, PTPRO,
FASTKD5, SLC37A3, SLC41A2, LSR, LIN54, NIPSNAP2, GNB2, CCDC97, ENSG00000242911, CSTPP1, AL355075.4, TTLL5, ENTPD6, FAM120AOS, ENSG00000230216, RUMY1, PRDM10, GLMN, TAF2, CABIN1, BIRC5, RELB, EFHB, NDUFA3, H2BC3,
LINC01635, RNF130, NOP14, PLEKHB1, LSG1, ENSG00000269590, ATP6V1H, BACE2, GATA6, UNC50, AL139035.1, TBC1D1, AC069185.1, ZNF41, NPHP3-ACAD11, SERTAD2, AARSD1, MANBAL, CRLS1, ENSG00000269859, SPC24, PYGB, SDCBP2, ERLEC1, ZDHHC17,
MRFAP1L2, CASP9, SAC3D1, MAN2B2, KIAA1191, ATOSB, RBL2, MDFI, PHACTR4, WDR36, LOC105369167, ENSG00000246323, GOT2, GCNT3, RNY3, MKNK2, ORC6, IMMP2L, ENSG00000246263, DNAJC17, ZKSCAN5, TACC2, SDHAF4, HMGN5, KIF18A,
WTAP, RBM17, SKA2, SP110, MMUT, CCNDBP1, ENSG00000267475, PARGP1, BBS10, MFN1, ENSG00000279988, CIC, ENSG00000278013, AC139530.1, FAM131A, USF3, RAB10, SDHAF3, SNORD13, RPS21-DT, SNF8, LINC01513, ENSG00000268400, BEGAIN, AC010761.2,
RFESD, SLC4A7, TMEM198B, NSFL1C, NONO, ENSG00000258446, STIM2, ENSG00000260213, ECHS1, SNAPC4, UBE2Q1, FAM133B, ANKRD54, CCDC107, KPNA2, GNAS, HCG20, PSD4, LOC105370532, FANCI, RBKS, ANXA2R-AS1, ZNF277, CYLD, PISD,
ENSG00000183308, HACD1, FBXO34, CRYZL1, ENSG00000225760, ENSG00000224467, TRMT5, ZNF627, ENSG00000271335, CALM2, AC091588.1, ANTKMT, YAP1, CWF19L1, RPA3, TSEN15, KPNA7, MAPKAPK5-AS1, ZFAND2A-DT, EHF, JAGN1, CDK11B, ENSG00000254271, SSR1, DOLK,
ZPR1, KBTBD8, UACA, ATP13A3, MAP3K13, ENPP4, NRAV, SNORA21, MAP2K5-DT, ENSG00000230641, PSMC2, STK11, MFF, ADPGK, AC104232.2, MT1X, DANCR, HK2-DT, DET1, SEC31A, DAAM1, GTF3C1, EBNA1BP2, SNHG25, LHFPL2,
SQLE, HSPA8, LZTS3, NUP153, AHCY, SNRNP200, ENSG00000237945, MRE11, PHLPP1, TULP3, ZNF638, GOLT1A, CHPF, KIF2A, CDV3, PDXP, MRPL32, HMG20A, ZNHIT1, DMWD, ARPC4-TTLL3, SP7, AC100778.3, NUP93, Z93241.1,
PASK, DGLUCY, COMMD2, GLRX, LOC100129607, ENSG00000275359, SH3GL1, MIER1, SNRNP48, GGT7, BRI3, ENSG00000225407, ZNF337, AC093503.1, FLAD1, MRPS26, CCDC191, RPL22L1, DZANK1, HLA-F-AS1, FKBP3, ARHGAP29-AS1, FANCA, KMT2E, C6orf132,
FXR1, LOC105371129, MIR4449, FO704657.1, RNGTT, FAM43A, ENSG00000273047, CD63, C16orf95-DT, ZNF350, FLVCR1-DT, RPS28, H1-2, EVI5, ENSG00000254635, CDK11A, SANBR, UBQLN4, BFAR, PRKCG, SYS1, ARG2, LINC02983, AC022613.2, GSK3B,
SRRM3, PRKAR1A, TMEM260, DFFA, FAM227A, SCN1B, USP5, ARPP19, HSPB6, ENSG00000258404, KIZ, GCN1, CENPC, SNRNP70, LAD1, SLC26A2, IMP3, PER2, PCSK7, MIR5695, JOSD2, STAM2, NDUFS6, AFF1, SMAD5,
SLC25A22, HMBS, CFAP119, MRPL51, DUSP23, ANKLE2, ENC1, WWC3, TNFRSF11B, LOC100505942, ARRDC1, LINC03143, MRPL18, NANOS1, CCZ1B, TPBG, MRPL55, CUL2, LENG8, DERL3, ENSG00000275294, ZNF513, ZNF696, TMEM161B, RPL36AL,
INSIG2, TIMM44, VARS2, DMAC2L, MSRB2, ENSG00000273734, MANSC1, HIRIP3, AC020765.2, PATL2, USP16, TRAIP, CHCHD10, ZMYND8, ETV4, FRMD5, ZCCHC7, ENSG00000262587, CC2D2B, ENSG00000270604, TK2, RPL19, KDM5B, C9orf85, ENSG00000270024,
USP36, LINC02028, TECPR1, MPDU1, RNASEK-C17orf49, IFTAP, TMC6, UTP18, ZNF341-AS1, CIZ1, ENSG00000198948, DNM1L, GADD45GIP1, MYRF, HSD11B1L, POLR3B, ENSG00000276418, THAP7-AS1, ENSG00000260565, ANXA2, TNRC18, STIP1, RPF2, ENSG00000242073, AC099343.2,
SNX8, AP001160.2, EXOSC1, AC022509.4, KANK3, Z94721.1, RBM28, FIRRM, CNST, TMEM105, TKFC, DMTF1-AS1, ERLIN1, TPD52L2, PTPRA, ERCC6L2-AS1, STK17A, MYO15B, LMNA, THAP7, XPO4, LOC105372430, CD2BP2, AL049780.2, TINAG,
MAU2, PGM3, NFXL1, ENSG00000272869, AC008440.3, PEX3, DPY19L3-DT, ATL3, LDLR, POU3F1, ZSWIM9, ZNF593, PCBP1, SETD1B, ZNF282, HCFC1, DEPP1, AC135178.4, CDC14B, SATB1, AHCYL2, TMA7, TMEM205, THEM6, FKBP14,
RAB3D, POLR2C, USP53, N4BP2, RGL2, CFAP43, TBC1D19, SEC14L2, JUP, C22orf23, FCF1, HACE1, BRD8, PIGBOS1, METTL4, ENSG00000257379, AC119427.1, ENSG00000280959, INO80, PAFAH1B3, PMEPA1, EIF5B, RPS15, AP003068.1, ABCF2,
C2orf76, LINC02739, SPTLC3, UBE2S, SYBU, TLE3, AC108002.1, PSORS1C1, MIR584, FOSB, ENSG00000271361, CTNND1, SLC35F6, MRPL20, ATXN3, ATPAF2, LINC01431, TLR3, NFE2L1, DOCK8, GRM3, ENSG00000274760, CASK, ACAD8, FH,
LINC01770, EXOG, ZNF84, GPER1, YWHAE, KCNH8, AC018653.3, ENSG00000261242, HAUS5-DT, MIR2276, CEP55, EIF2B5, KDELR1, EEF1G, ENSG00000272645, EDC3, ENSG00000256591, CIT, PSMB4, KLHL24, TAF3, BCL2L2, PECAM1, SACM1L, DTWD1,
ENSG00000206145, CHD8, KIF18B, PRSS12, TMBIM6, ZDHHC12, PTGES3, SMARCAL1, COPB1, TTC27, ZFP36L2, PF4, CDC6, APBB3, RPUSD2, HEXIM1, FLNB, PPFIBP2, VDAC2, RAB14, HEXIM2, TTF1, ZNF501, DDX39A, ZNF264,
ADD3-AS1, ARL6IP6, SGTB, MT3, TLN2, SRCAP-AS1, DDX46, L2HGDH, SMARCD2, MX1, CDKN1B, SLC66A3, CTSV, TMEM204, WASHC5, ZNF783, POFUT1, ENSG00000229862, NUDC, CMTM3, ARL5A, ZFAS1, DHFR, AL356488.2, ENSG00000249650,
NCAPD2, TYW1, LAMP2, GYS1, F12, ZNF252P, SNHG11, TIGD6, ISY1-RAB43, ENSG00000278020, ARHGAP19, ENSG00000227398, ENSG00000258325, SEC61B, FGFR2, ENSG00000279609, LOC101927572, VLDLR-AS1, TECPR2, KLF5, THAP8, MBD2, CUEDC2, CASC11, FAM222B,
CAPRIN2, POLR1C, WDR43, GPBP1, NOP53, MYDGF, ENSG00000226819, GGTA1, H2AZ1, TFAP4, TRAPPC6A, NDUFA7, CHST11, VGLL4, IRF2BP1, CCDC88B, TBCCD1, ENSG00000227589, CRYZL2P, PLXDC1, SDHB, GLYR1, C1orf74, SC5D, LOC107986277,
ROCK1P1, RNVU1-31, LATS2, SRCAP, DCAF16, EHHADH, GOLGA3, CDCA3, C22orf39, MVP, ENSG00000180385, USP38, ATF3, PIN1-DT, TXNRD1, SHB, SESN1, CTNNA1, PNRC2, DHX8, CISD2, FRYL, CTSC, UBQLN1, SYP,
ZNF740, NECAP1, PURB, INO80E, DUSP19, TBCC, GOLGA7B, ENSG00000185168, CMAS, LMBRD1, RNU2-63P, ARL2BP, TMEM256, ENSG00000249494, SCNN1A, MIR5091, ST3GAL2, ZNF587B, AGPS, GPAA1, DOLPP1, BDNF, UROS, NUDT17, EFCAB5,
FN3K, KIF1B, TARDBP, XRN2, ENSG00000228043, ZC2HC1A, WDR7, DTX4, TTC23, PTDSS2, CAGE1, TSLIG2, CAMSAP2, CENPS, ENSG00000280571, ATP6V1D, SEPTIN2, FSCN1, AGAP1-IT1, PDAP1, ATG14, RPLP0, WDFY2, ZC3H15, NFKBID,
GIRGL, MYO1A, POC1A, ZFYVE1, DMKN, GPAM, CLPTM1L, ENSG00000260493, RIPK1, TMEM41A, DLX2, SEPTIN7P13, UBLCP1, CETN3, EOGT, ENSG00000273189, CKMT2-AS1, SHARPIN, GRIK4, AFTPH, TMEM145, GCC2-AS1, MIR4453HG, UBQLN1-AS1, PRDM1,
GDA, ENSG00000249898, ZNF174, TMEM87A, ADAP2, SRRD, ENSG00000186184, SQOR, ENSG00000269646, SNX11, SLC27A4, KYAT3, RIPK4, WDR73, COL7A1, RFK, VIM, PAAF1, VPS26B, EDN1, SMAGP, TIMM10, COMMD9, KIF5B, SCAF8,
ELF1, GOT1, EPC1-AS1, ENSG00000228624, ENSG00000283430, TTI2, USB1, ZC3H3, RPP40, CDKN2AIP, ATF6, MAGEF1, DYRK1A, AC117394.2, PARP16, PCYOX1, ZDHHC1, PTK2B, SNORD26, BBX, VPS37D, P4HB, LINC02980, LINC01895, LINC00543,
ENSG00000228350, PSMD8, REEP6, AK4, MGAT5, SKA3, ENSG00000235214, BFSP1, ATP6V1C2, EED, TIRAP-AS1, ANAPC2, FAM86EP, ZNF689, NAF1, GRB2, RAPGEF1, PSMG3-AS1, KCTD6, TAFA2, RNU11, SEPTIN9, ALDOA, DPH5-DT, ABAT,
RCC1L, HSF2BP, EXOSC4, NUDT16-DT, CWF19L2, MIR148A, DRC4, SF3A2, NUP133, PAXIP1-DT, PTGER4, FGD3, RNVU1-22, CD151, TBX6, HYLS1, NRG2, MON2, ATP6V1E2, PADI2, TIMM13, NPHP3, GPKOW, FDXR, IL11RA,
ATXN1, UCKL1, FZD4-DT, BUB1, INKA2-AS1, CCDC92B, FAM221B, RBM27, SEPTIN7, TRMT61B, NUCLEOLIN, LPCAT4, IP6K2, ZNF639, SPATS2L, MRPL30, STK40, MGAM2, ALDOC, PEX14, RECQL5, SLC25A42, CFAP298, ZNF165, LOC124901405,
PSMC5, MAGI1-IT1, PDCD11, PAK4, GALNT11, AP4S1, NRM, ARHGDIA, KIAA0825, LINC01962, SDC4, ARF5, SPOUT1, MFSD2A, PCGF3-AS1, C1GALT1C1, MNX1, HDHD5-AS1, CPEB4, SPNS1, ENSG00000262481, RTRAF, ORC1, ALDH7A1, UBE3A,
NDUFS3, ZNF823, PRIM1, SRPRA, LOC124903031, CLASP1, PPIG, PIGV, LINC01350, SH3BP2, RAF1, CA11, GFM1, VAC14, LINC02168, C1RL, TUBB4B, ITSN1, SUDS3, HSPA5, TMPOP2, SLC12A7, PABPN1, PHB2, CDKN3,
RNF31, ZNF526, SERPINB8, MAPK7, PTGS2, ENSG00000278966, CLK4, KDM4A, HEXA-AS1, NARS1, ENSG00000283528, FEM1B, ZZZ3, ENSG00000254973, ARHGAP5, MIR638, SNORA57, CCDC171, RASIP1, MPRIP, CCNO, VPS36, ZNF273, VPS45, AQP5,
RANBP6, UBXN7, NUTM2A-AS1, PEDS1, LIAS, GEMIN2, PVRIG, AC104695.4, ZFAND1, RRM2B, GATAD2A, TBP, ATP2A1-AS1, SCAMP1, DNPH1, MIR760, STK36, CCNI, NHLRC1, CGRRF1, BAD, SNRPB, ZNF280D, POLR1G, EEF1AKMT2,
KLK10, PDSS2, ITPKC, DHX9, ADRA2A, SEMA4B, ENSG00000246982, SS18, SNRPD2, C5orf46, ZNF821, HYI, TRIM69, ANXA5, DLX1, GANAB, AKAP13, LRRC47, TATDN3, TUBB2A, ABTB2, YIPF1, MAP7D1, MAFA, KIFC1,
ECH1, PDXDC1, RRN3, ZNF800, MRPL21, ENSG00000214106, FKBP1A, GUSBP1, NFIB, TLE1-DT, ZNF436, PKD2, LGALS3BP, MIEF1, SHROOM3, PNISR, PGM2, PEX10, TCP1, AMN1-AS1, RTKN, LDAH, RRP1, PRKD2, TUSC2,
NPM3, ENSG00000280530, MRGPRG-AS1, IRF9, ZBED11, ENSG00000280046, PLAGL2, SLC67A1-AS, ENSG00000254610, TANGO6, PDCL, CD83, CIP2A, BMI1, ZBED6, GTF2H4, PRR7, CEP44, PPP4R3A, SLC27A5, CENPS-CORT, NAIF1, ZNF644, INVS, UGDH,
DSP-AS1, LRRC61, UBE2D3, CBLN3, SELENOO, PPM1B, BHLHE40, XRRA1, NAT9, NHS, ENSG00000255790, RRP15, SAAL1, RPL27A, HSPA2, TMEM69, ATG12, ARHGAP10, BCCIP, SEMA6C, NUDT19, ZC3HC1, HIBADH, TNIP2, AC016405.2,
TP53I3, ATP5PF, ACTG1, SNUPN, RNF44, OTULIN-DT, INKA1, EMG1-1, DCXR, DENND6A, TRADD, RIC1, MIR3913-1, BRF1, COPS7B, LOC101927609, MORN2, STX16, MIPEPP3, MAP3K7CL, MIR4492, AL162258.2, SIGIRR, SKIC8, ENSG00000257921,
PRRC1, PRIM2, ALG10, NUP62, RNU6-107P, AP001160.3, STRIP1, GTF2H1, P4HTM, KIAA1143, MAEA, AL121820.2, SMAD7, ARHGEF11, TMEM230, LAMP1, TMEM167B-DT, NPM1, SMIM30, PLD3, CDC23, MIR548AL, TEX26-AS2, PGBD1, STARD10,
FGF14, CCDC85A, FAM171A2, TXNL4B, AGFG2, ENSG00000133961, HSD17B11, FAN1, FHIP2A, RASAL2-AS1, HES4, AKAP3, CALR3, UQCRC2, ENSG00000268750, RPS17P6, POLR3K, ZKSCAN8, ACTR3, TRAM1, HOMEZ, PIP5K1A, DNAJC11, SNHG3, TMEM222,
LINC01342, MTRFR, CSDE1, SLC38A10, GTF2H3, ADPGK-AS1, NIP7, IFT54, MRPL39, SCO2, CENPE, AQP7, FBXO32, INSIG1-DT, MIR191, SLC25A29, ENSG00000279022, KANSL2, CCS, ILK, MT-ND4, RCC1, CCDC163, INTS14, DNAJB1,
PXMP2, DALRD3, CTR9, GPR3, PMS1, PRRT1, ENSG00000272662, STARD5, EGLN1, ACBD3, MIR933, ZNF185, WFDC3, NELFA, NBDY, PSMA3, CLCN7, PPP1CC, DOC2A, MIR203A, NEK2-DT, LRPPRC, AC027277.2, BPHL, TMEM18-DT,
KIF21A, LRRC3-DT, PLOD3, LOC124904332, DDX39B, RABIF, CCNC, CDK2AP1, SRFBP1, MAP4K5, LENG8-AS1, MST1R, DPM1, ZNF189, AKAP19, AC105398.1, TRIM4, GTF2IRD1P1, S100A1, ENSG00000280277, RUVBL2, TPX2, SOCS1, ALKBH4, SMARCE1,
CD24, ATG9A, SPATA20, LINC02098, NSL1, DCTN4, USP43, TMEM8B, CTBP1-DT, RAB11FIP4, MBTD1, HERC1, RHBDD2, BCL7B, GPRC5D-AS1, ENSG00000250522, ARID1A, CDC42EP1, UQCC6, ENSG00000229582, PACS2, UTP6, BCL6, TNS2-AS1, BRPF3,
ENSG00000267110, SRRT, RTL10, TMEM79, PMPCB, AC026191.1, TRMT6, NUP188, NAALADL2, CASC3, PINX1, ENSG00000262001, ALDH3B2, TGFBR1, WDR47, COG8, LINC03009, RSF1, ENSG00000280426, POGLUT1, RPP14, NDUFA5, ENSG00000250603, FICD, FZD4,
SKIC2, RPN2, ARK2N, LOC124909376, NUP88, SLC11A2, CADPS2, RGMB-AS1, DHRS13, ZNF324B, PSMD7, AL023806.1, HOMER1, DYNLRB1, ENSG00000261717, SNX10-AS1, CCT7, BAX, CFAP418, AC017104.3, MARCKSL1, MRPS30-DT, TLCD3B, SAXO1, PSCA,
PDE6D, LINC00184, URI1, SMG7-AS1, USP30, CLYBL, MTHFD1, TMEM186, PHIP, NDST2, SLC31A1, AC005332.4, FAM217B, PTCD2, RN7SKP175, RASSF8, WIZ, COX7B, XKR6, FCHO2, C1D, ROM1, SERTAD3, AL023581.1, ZNF600,
MCM10, CUL5, AC103591.3, ZC3H6, FAM204A, RAMAC, CNOT4, DIP2B, PRDX5, UBE2K, EBAG9, PRR12, TIMM29, GPC4, PCYT1A, AC012313.9, RBM15B, ENSG00000244879, SPESP1, CRCP, ENSG00000196826, RPL9, BECN1, ZNF213-AS1, MIR17HG,
FAM117A, ZNF12, RAP2A, DPM2, CYTH2, RNU7-27P, MTNAP1, CCDC126, EIF3B, SAMD4B, SGMS2, LINC02985, RSRC1, FASN, CNOT8, CPSF1, EPN3, EWSR1, MTMR4, DNTTIP1, ATF6B, BCL9, LRP10, ENSG00000159216, PAWRP1,
SLC45A4, UNC5B-AS1, RFX5, DEPDC1B, NXT1, SEC11C, GOLGB1, VTRNA1-1, DDX51, NAMPT, ADGRG6, ICAM3, AP4B1, ENSG00000240875, BORCS7, SPRY2, GTF2A2, TMBIM1, ENSG00000272250, BBC3, MIR378D2HG, ATP2C2, RXRA, SERAC1, PARP2,
ENSG00000249572, ANKHD1, TTC3, PRKCI, CHST12, ENSG00000223635, MYL6, KIF3B, XXYLT1, DIO3OS, ZNF892, COPS9, MTBP, H1-10, SYCE2, ENSG00000260443, PRRT1B, TFAP2C, GABPA, ACADVL, ISG15, JUND, SLC47A2, ENSG00000259827, RNF6,
POGZ, RPS23, AASDH, TENT2, CDON, CD8A, ENSG00000196605, TROAP, ENSG00000244619, SUCO, NCAPH2, TNS2, ENSG00000267261, RNF225, LINC01954, MYL6B-AS1, RNF25, ANKRD10, ABHD17B, RNY1, NEMF, TMEM216, CFAP221, AC135048.3, SPATA6L,
LUZP1, MLX, SLC67A1, KCNQ1, PET100, RRP9, SNX24, ENSG00000234494, SLC22A23, POGLUT3, FBXO5, OLMALINC, AC097532.2, C11orf58, MPZL3, MPDU1-AS1, GJB3, AL022157.1, TGIF1, TMEM14B, B3GALT6, TYMP, ENSG00000261832, LINC00240, ECE2
